SFPI1-19796622 (part 1 of 2)
Mus musculus, Enrichr library ESCAPE

Study: PMID:19796622
Set type: gene sets from embryonic stem cell studies: binding targets, perturbation responses, interactions and screen hits
Resource: http://www.maayanlab.net/ESCAPE/

Up-regulated or higher (1439):
1110002O04Rik, 1110038F14Rik, 1700003I16Rik, 1700011B04Rik, 1700013H16Rik, 1700021A07Rik, 1700027J07Rik, 1700028I16Rik, 1700030J22Rik, 1700097N02Rik, 1700108N06Rik, 1810007D17Rik, 1810059H22Rik, 2200002J24Rik, 2300002M23Rik, 2310001H17Rik, 2310065F04Rik, 2510009E07Rik, 2610307P16Rik, 2810025M15Rik, 2810403G07Rik, 2810455O05Rik, 3100003L05Rik, 4831426I19RIK, 4930426D05Rik,
4930428D20Rik, 4930448I18Rik, 4930529C04Rik, 4930573C15Rik, 4930597O21Rik, 4931440P22Rik, 4933412E12Rik, 4933413J09Rik, 4933417E11Rik, 4933422A05Rik, 4933438K21Rik, 5031439G07Rik, 5033426E14Rik, 5730409E04Rik, 5730416F02Rik, 5830407P18Rik, 6030487A22Rik, 6430553K19Rik, 6430571L13Rik, 8030474K03Rik, 8430425A16Rik, 8430426J06Rik, 9030619P08Rik, 9130015A21Rik, 9130230L23Rik,
9230117E06Rik, 9330159F19Rik, 9430047G12Rik, 9530046B11Rik, 9530082P21Rik, 9630013K17Rik, 9930012K11Rik, A130038J17Rik, A230048O21Rik, A330094K24Rik, A430010J10Rik, A630001G21Rik, A630001O12Rik, A630010A05Rik, A730011C13Rik, A730060N03Rik, A830008E24Rik, A830010M09Rik, Abca13, Abcb11, Abcg1, Abi3, Ablim3, ABP1, Acaa2,
Acad11, Acadl, Ackr4, Acod1, Acot12, Acoxl, Acp3, Acp7, Acy1, Adamts16, Adamts5, Adap2, Adcy10, Adcy4, Add3, Adgra2, Adgre5, Adgrg5, Adgrl3, Adh7, Adi1, Adm, Adora2a, Adrb3, AF067061,
AF067063, AF251705, Aff1, Aff3, Afp, Ago4, AI413194, AI451617, AI593442, Aim2, Ak3, Akap3, Akr1a1, Akr1b10, Akr1b7, Akr1c14, Akr1cl, Akt1, Alcam, Aldh1a2, Aldh1a3, Aldh3b1, Aldoc, Alox15, Alox5,
Alox5ap, Aloxe3, Alyreffm14, Amigo2, Ampd3, Ankk1, Ankrd22, Ankrd33b, Anpep, Aox3, Ap1s3, Ap3b2, Apbb1ip, Apoe, Apol10b, Apol7b, Apol7e, App, Aqp9, Arhgap27, Arhgap42, Arhgap6, Arhgap9, Arhgef1, Arhgef15,
Arhgef2, Arhgef3, Arhgef40, Arhgef5, Arhgef9, Arih2, Arl6ip5, Arl8a, Armc7, Armcx3, Arpc1b, Arrdc5, Arsb, Asb10, Asb4, Ascl2, Aspa, Atat1, Atg14, Atg2a, Atoh1, Atoh7, Atoh8, Atp11b, Atp1a4,
Atp1b3, Atp2b2, Atp6ap1, Atp6v0b, AU018829, AW822252, Axin2, AY761184, B130040O20Rik, B230303O12Rik, B4galt1, B930095G15Rik, Bag3, Baiap2, Baiap2l2, Bbx, BC013712, BC043934, BC048679, BC053393, BC057022, BC061212, BC089491, Bcl2l11, Bcl3,
Bcl6, Bend5, Bhmt, Bhmt2, Bin2, Bmp8a, Brip1, Bsdc1, Bst2, Btn1a1, Btnl9, C030013E06Rik, C130023O10Rik, C1qa, C1qtnf1, C1ra, C230029D21RIK, C230035I16Rik, C230075M21RIK, C230088H06Rik, C2cd2l, C77370, C79122, Cables1, Cacng6,
Calb2, Caln1, Camk2a, Camk4, Camkk1, Cand1, Capg, Cpb2, Cpb1, Card9, Casp1, Casp6, Casp7, Casr, Cass4, Cavin1, Cavin4, Cbfa2t3, Cbl, Cbln2, Ccdc102a, Ccdc134, Ccdc160, Ccdc172, Ccdc190, Ccdc28b,
Ccdc3, Ccdc43, Ccdc88b, Ccdc92b, Ccl2, Ccnd3, Ccpg1, Cd109, Cd1d1, Cd1d2, Cd2, Cd274, Cd276, Cd300e, Cd302, Cd52, Cd68, Cd79b, Cd82, Cd86, Cd96, Cdc42ep3, Cdh11, Cdh20, Cdkn1b,
Cdkn2a, Cdkn2b, Cdx1, Cdx2, Ceacam1, Ceacam10, Ceacam19, Ceacam2, Cebpd, Cebpe, Celf2, Celf3, Cers6, Cfap161, Cfap206, Cfap251, Cfh, Cfp, Cgnl1, Chrm3, Chrna4, Chst1, Chst11, Cic, Ciita,
Cilp, Ckb, Ckmt1, Ckmt2, Cldn5, Clec10a, Clec12a, Clec4a1, Clec4a3, Clic1, Clic5, Clu, Cmip, Cmtm3, Cmtm7, Cnga3, Col11a1, Col27a1, Col4a6, Comp, Coro1a, Cotl1, Coxfa4l3, Cpeb2, Cplx3,
Cpm, Cpne8, Cpvl, Crct1, Creg2, Crip1, Crip2, Crygn, Cryz, Csf3r, Cst13, Cst3, Cst7, Csta1, Ct55, Ctsc, Ctse, Cxcl14, Cygb, Cyld, Cyp19a1, Cyp26a1, Cyp2a4, Cyp2f2, Cyp2s1,
Cyp2t4, Cyp7b1, Cyrib, D130076A03Rik, D530037H12Rik, D630003M21Rik, D630023F18Rik, D730003K21Rik, D730045A05Rik, D7Zem2, D930007N19Rik, Daam1, Dapk1, DBC1, Dbhos, Ddhd2, Dedd, Dennd1b, Dennd1c, Dennd2b, Diaph2, Dlc1, Dll4, Dlx1as, Dlx3,
Dlx6, Dmgdh, Dmrt3, Dnah8, Dnase2a, Dnhd1, Dnm2, Dnmt3b, Dock2, Dock5, Dock8, Dok4, Dpf3, Dtx3l, Dubr, Duoxa1, Dusp4, Dusp6, Dyrk3, Dyrk4, Dysf, E030047P09Rik, E130102H24Rik, E330010L02Rik, Eci3,
Eeig1, Efcab5, Efhb, Efna1, Efnb1, EG226955, EG625670, EG633089, EG640613, EG666692, EG668730, Egfl8, Ehbp1l1, Ehd4, Ehmt2, Ei24, Eid3, Eif1a, Eif1ad15, Eif2ak2, Eif2s2, Emc2, Endou, Entpd1, Entpd2,
Entpd3, Entrep1, Entrep2, Epb41l1, Epb41l2, Epha4, Ephx3, Eppk1, Erap1, Erc2, Erg, Erich3, Esam, Esr1, Esrra, Erf, Etnk1, Etnk2, Eva1a, Eva1c, Exoc3l4, Extl1, Ezr, F420015M19Rik, Fads2,
Fads3, Fam110a, Fam110d, Fam111a, Fam161a, Fam217b, Fam236c, Fam53b, Fam72a, Fap, Farp1, Fbp1, Fbrs, Fbxo24, Fbxw16, Fcgr2b, Fes, Ffar2, Fgd5, Fgf1, Fgfr4, Fgr, Fhod1, Fibin, Fkbp1b,
Flg2, Flt3l, Flvcr2, Fmn1, Fmn2, Foxa1, Foxd4, Foxo4, Foxr1, Frem2, Frzb, Fstl3, Fut4, Fxyd1, Fxyd3, Fxyd7, Fyn, G0s2, G430049J08Rik, G730013B05Rik, Gabarapl2, Gabra1, Gabrp, Gabrq, Galns,
Gamt, Gas7, Gata1, Gata3, Gata6, Gbp2, Gbp2b, Gbp3, Gbp5, Gbp6, Gbp8, Gca, Gcgr, Gch1, Gcm2, Gcnt1, Gdap1l1, Gdap5, Gdpd3, Gfi1b, Gga2, Gja1, Gja4, Glud1, Gm11545,
GM1315, GM257, Gm266, Gm2a, Gm4567, Gm4840, Gm5301, Gm5576, Gm5577, Gm5891, Gm6189, GM7963, Gm805, Gm8613, Gm904, Gm9124, Gmfg, Gmpr, Gnai2, Gnaz, Gnb2, Gnb4, Gng10, Gng12, Gng2,
Gpat3, Gpr142, Gpr146, Gpr85, Gprasp3, Gprc5a, Gprc5c, Gpsm3, Gramd1a, Gramd2b, Grid2, Grid2ip, Grifin, Grin1, Grin3a, Grk2, Grk3, Grn, Gsdmd, Gsg1, Gsx1, Gys2, H2-Q6, H2-T10, H2-T22,
H2bw2, H60a, H60c, H6pd, Hacd2, Hand2, Has2, Hdc, Heg1, Hid1, Hipk3, Hlx, Hmga2, Hmga2-ps1, Hmgxb4, Hmx2, Hnf1a, Hnmt, Hoxa4, Hoxb13, Hoxb4, Hoxb6, Hoxb7, Hoxb8, Hoxc12,
Hoxd11, Hpgd, Hps5, Hpx, Hrct1, Hs3st3b1, Hs6st3, Hsd17b11, Hsd17b2, Hsdl1, Hsh2d, Hspa1a, Htr5b, Htra4, Hydin, Id1, Idh1, Ifi211, Ifi27, Ifi27l2a, Ifi35, Ifi47, Ifih1, Ifna1, Ifnk,
Igf2bp1, Igf2os, Igfbp4, Igfbp5, Igk-V8, Igkv3-10, Igtp, Il11ra1, Il15, Il15ra, Il18, Il1r1, Il20ra, Il6ra, Il7, Inka1, Ino80d, Inpp1, Insl3, Insyn1, Ints15, Iqgap1, Irag1, Irag2, Irf1,
Irf2, Irf5, Irgm1, Irx3, Isg15, Islr2, Itga1, Itm2a, Itpk1, Itpkb, Itpripl2, Itsn1, Jaml, Jarid2, Jazf1, Jdp2, Kalrn, Kank1, Kat2b, Kcng3, Kcnh3, Elk3, Kcnk12, Kcnk6, Kctd1,
Kdm3b, Kdr, Khdc1a, Khdc1c, Khdc3, Khnyn, Khsrp, Kidins220, Kif13b, Kif16b, Kifc3, Kirrel1, Kl, Klf7, Klhl2, Klhl24, Klhl30, Klrg2, Kmt5c, Krt88, Krt9, Krtap21-1, Ktn1, Kyat3, L3hypdh,
Lama4, Lama5, Lasp1, Lats2, Lclat1, Lcn2, Ldlrap1, Lgals12, Lgr5, Lhfpl2, Lhx9, Limd2, Lingo4, Lipe, Liph, Litaf, Lix1, Lmo2, Lmtk2, Lmx1a, LOC432488, LOC433503, LOC625360, LOC639639, LOC675962,
Lonrf1, Lpar4, Lpar6, Lrch4, Lrcol1, Lrfn2, Lrg1, Lrp5, Lrrc31, Lrtm2, Lsmem1, Lst1, Ltbr, Lurap1, Ly6a, Ly6c1, Ly6c2, Ly6e, Ly6h, Lyl1, Lyn, Lypd3, Mab21l1, Macroh2a1, Mamdc2,
Maml2, Man1b1, Man2b1, Map2k6, Map3k8, Map4k2, Mapk3, Mapk4, Mapk8ip2, Mapkapk2, Matk, Mbd2, Mbnl2, Mbnl3, Mboat1, MCG_21548, Mcm10, Mecom, Meioc, Meis1, Meltf, Mesd, Mesp1, Mettl24, Mex3b,
Mfsd12, Mfsd6, Mgat4b, Mgat4c, MGC118608, Mir503hg, Mlkl, Mmd, Mmp9, Mob3b, Mogat2, Mov10, Mpc2, Mppe1, Mpped2, Mpz, Mrgpra4, Mroh8, Mrtfa, Ms4a10, Msc, Msn, Msrb3, Msx1, Mtap,
Mtarc1, Mtcl3, Muc1, Muc13, Mustn1, Mx2, Myd88, Myh3, Myl10, Myl2, Myo18a, Myo18b, Myo1c, Nmi, Myo6, Myzap, N4bp2l1, Naaa, Naalad2, Naaladl1, Nags, Naip6, Napepld, Naprt, Nat8f2, Nccrp1,
Ncf2, Nckap5, Ncoa3, Ndrg1, Ndufb8, Neat1, Nek5, Neurl3, Nexn, Nfam1, Nfatc1, Nfatc2ip, Nfkbie, Nhsl3, Niban1, Nid1, Nim1k, Nipal1, Nkain3, Nkx2-4, Nlrp10, Nlrp4f, Nmrk2, Nnmt, Nod2,
Nol4, Nos1ap, Npas2, Nphs1, Nptxr, Nr2f1, Nr5a2, Nrg1, Nrip1, Nrk, Nrp2, Nrxn2, Nt5e, Ntaq1, Nudt16l2, Nutf2, Nutm2, Nxf2, Nxf7, Nxpe3, Oas1a, Oas1b, Oas1c, Oas1d, Oas1g,
Oas1h, Oas2, Obox6, Oc90, Ocstamp, Odad4, Ogfr, Oog1, Oog2, Oog4, Oplah, Oprl1, Or10a5, Or10ak11, Or12e7, Or13g1, Or14c43, Or1e1, Or1e17, Or1e1c, Or1e22, Or1j13, Id3, Or4g16, Or7e166,
Or7g18, Or8b40, Or8s10, Osbpl3, Panct2, Parm1, Parp12, Parp14, Parp4, Parp9, Parvb, Pate14, Patj, Pbld1, Pbxip1, Pcdha8, Pcdhac2, Pde2a, Pde4b, Pde9a, Pdhx, Pdk1, Pdlim2, Pdp2, Pdyn,
Pdzk1ip1, Pecam1, Peg12, Peli1, Pfkfb2, Pfkfb4, Pgbd5, Pgcka1, Pglyrp1, Pgpep1l, Phc2, Pheta1, Phf12, Phf13, Phlda1, Pias1, Picalm, Pik3cd, Pik3r1, Pik3r5, Pirb, Pisd-ps2, Pitpna, Pitx1, Pkib,
Pla2g12b, Plaat3, Plac8, Platr9, Plb1, Plcb3, Plcg2, Pld1, Pld2, Plekhg5, Plekhn1, Plet1, Plin2, Plscr1, Plscr2, Pltp, Plxnb2, Pnlip, Pnpla3, Pnpla7, Pon3, Pou5f1, Pou6f1, Ppargc1b, Ppef2,
Ppm1e, Ppm1l, Ppp1r14d, Ppp1r18, Ppp1r18os, Ppp1r2, Ppp1r2-ps7, Ppp1r26, Ppp1r36, Ppp1r3d, Ppp1r42, Ppp1r9a, Ppp1r9b, Pramel17, Pramel39-ps, Pramel48, Pramel52-ps, Pramel7, Prdx5, Prdx6b, Prep, Prex1, Prg4, Prickle3, Prkcg,
Prkch, Prom1, Pros1, Prox1, Prr13, Prr15, Prss16, Prss39, Prss46, Prss50, Prtg, Psg19, Psma1, Psmb10, Psmb8, Psmb9, Psme1, Psme2, Ptafr, Ptchd1, Ptger3, Ptgir, Ptgs1, Ptk2b, Ptpn12,
Ptpn13, Ptpn18, Ptpn3, Ptpn6, Ptpn7, Ptprb, Ptpre, Ptprm, Ptprt, Pvalb, Pwwp3a, Pxdc1, Pmp22, Pxn, Pygb, Pygl, Pygo1, Pyy, Qki, Rab11fip1, Rab11fip5, Rab19, Rab39a, Rab3il1, Rab6b,
Rabgap1l, Rac2, Rac3, Raet1c, Raet1d, Ralb, Ramp2, Ranbp3l, Rap1a, Rap1gap, Rap2c, Rarb, Rasgrf1, Rasl10a, Rassf1, Rassf2, Rassf3, Rassf5, Rbm43, Rbm47, Dsc1, Rcan2, Reep1, Reep5, Rel,
Relt, Ren1, Ren2, Retreg1, Rflna, Rfx8, Rgl2, Rgs10, Rgs11, Rgs14, Rgs3, Rgs5, Rhobtb1, Rhobtb2, Rhof, Rhoq, Rhpn2, Riiad1, Rin2, Rin3, Ripk3, Ripor1, Rlim, Rnasel, Rnf112,
Rnf130, Rnf149, Rnf180, Rnf19b, Rnf213, Rnf7, Rnpep, Robo3, Robo4, Rreb1, Rsph6a, Rspo3, Rtkn, Rtl5, Rtn4rl1, Rtp4, Rundc3a, Rusc1, Ryr2, S100a14, S100a6, S1pr2, Saa2, Saa3, Sash1,
Sash3, Satb1, Scn2b, Scn4b, Scube1, Scube2, Scube3, Sdc4, Sec11c, Sec16b, Selenop, Serinc3, Serpinb6b, Serpinb9e, Serpinb9g, Sez6, Sfmbt2, Sft2d2, Sgcz, Sh2b3, Sh3bp1, Sh3d19, Sh3kbp1, Shc1, Shfl,
Shox2, Sik1, Sipa1, Sipa1l2, Six2, Skor1, Slamf9, Slc13a4, Slc16a4, Slc19a3, Slc22a15, Slc23a4, Slc24a5, Slc25a12, Slc25a20, Slc25a21, Slc25a23, Slc25a41, Slc25a43, Slc25a45, Slc26a1, Slc28a3, Slc30a2, Slc30a9, Slc35d3,
Slc35f3, Slc35f5, Slc37a2, Slc38a3, Slc38a5, Slc43a1, Slc43a2, Slc44a1, Slc4a2, Slc4a8, Slc52a3, Slc5a5, Slc66a2, Slc6a13, Slc6a14, Slc7a8, Slc7a9, Slc8a1, Slc8b1, Slc9a7, Slc9a9, Slco4c1, Slfn9, Slit2, Smad3,
Smad6, Smarca2, Smbd1, Smim24, Sms, Smyd1, Smyd2, Snai1, Snai2, Sntb2, Snx20, Snx24, Socs1, Sorl1, Sox13, Sox18, Sox21, Sox7, Sp140l1, Sp140l2, Spaca7, Spag9, Spata6, Spdye4b, Speer4c1,
Speer4cos, Speer5-ps1, Spi1, Spint1, Spint5, Spsb4, Spz1, Srgap3, Sstr2, St6galnac2, St8sia1, St8sia5, Stambpl1, Stard8, Stat5b, Steap3, Stk24, Stk38, Strip2, Stxbp1, Sult1a1, Sult1c2, Sult5a1, Syk, Sync,
Syt4, Syt9, Sytl3, Tagln2, Tap1, Tap2, Tapbp, Tapbpl, Tas1r2, Tax1bp3, Tbc1d14, Tbc1d8, Tbx15, Tbx18, Tbx20, Tchh, Tcirg1, Tcstv1a, Tcstv3, Tcstv5a, Tcstv6a, Tcte2, Tctn1, Tdpoz1, Tdpoz3,
Tdpoz4, Tdpoz5, Tdpoz8, Tdrd5, Tdrd7, Tdrp, Tead1, Tead2, Tead4, Tex12, Tex21, Tfap2b, Tfap2c, Tgfb1, Tgfbi, Tgtp1, Thbd, Thbs3, Thnsl2, Thsd1, Thy1, Timm10b, Tinagl1, Tlnrd1, Tlr2,
Tm4sf5, Tm6sf1, Tmem106a, Tmem119, Tmem164, Tmem178, Tmem181a, Tmem231, Tmem247, Tmem273, Tmem278, Tmem37, Tmem51, Tmem53, Tmem64, Tmem86a, Tmem92, Tmsb4x, Tnfaip8l2, Tnfaip8l3, Tnfrsf13b, Tnfrsf1a, Tnfrsf25, Tnfsf18, Tnfsf9,
Tnni2, Tnxb, Tor3a, Tpd52, Tph1, Tph2, Tprn, Trabd, Trappc12, Trav7d-6, Trf, Trim12c, Trim14, Trim16, Trim21, Trim25, Trim30a, Trim34a, Trim43a, Trim43b, Trim63, Trmt9b, Trpc6, Trpm1, Trpv5,
Tsc22d3, Tspan1, Tspan14, Tspear, Tspyl5, Tsx, Ttc39a, Ttc7, Ttc9b, Ttn, Tulp4, Tusc3, Txndc2, Txnip, Txnrd1, Uap1l1, Uba7, Ubash3b, Ube2a, Ubtd1, Ubtfl1, Uhrf1, Ulbp1, Ulbp3, Unc119,
Unc5cl, Unc79, Unc93b1, Urgcp, Usp17lc, Usp17ld, Usp2, Usp25, Usp33, Ust, Vamp1, Vangl1, Vasp, Vav1, Vav2, Vav3, Vim, Vmn1r193, Vmn1r227, Vmn2r89, Vsir, Vsx2, Vwa1, Vwa3b, Vwa5a,
Was, Wasf2, Wbp2nl, Wdfy4, Wfdc12, Wfdc15a, Wfdc9, Wnt6, Wnt8a, Wsb2, Xaf1, Xist, Ywhag, Zbtb10, Zbtb7b, Zc3h4, Zdhhc2, Zdhhc20, Zdhhc9, Zeb1, Zfat, Zfp202, Zfp352, Zfp36l2, Zfp36l3,
Zfp516, Zfp607b, Zfp710, Zfp781a, Zfpm2, Zfy2, Zmym3, Znfx1, Znhit6, Znrf1, Zp3, Zswim6

Down-regulated or lower (1700):
9130209A04Rik, Arhgap24, Gna14, Aatk, Tex14, Lamb1, Bok, Gata3un, Aff2, Sack1b, Ttc9, Cysrt1, D630039A03Rik, D030068K23Rik, Svip, Chst10, Cacna2d1, Pbp2, H2-M2, Rhbdl2, Tmem217, Spmip5, A930007I19Rik, Zc3h12a, 1700025H01Rik,
Arhgef28, Lim2, Creb3l3, Xlr5a, Cytl1, Ccna1, Elavl3, Slc47a1, Syt1, Nr1i3, Padi4, Fmc1, A930012O16Rik, Mei4, Wdr95, D030034A15Rik, Cav1, LOC546296, Ica1l, Msi2, Hpdl, Garin5a, Tgoln2, Cc2d2a, Gnptab,
Polr3gl, Lyrm2, Alkal1, Mpped1, Adipoq, Psat1, Gstm2, Nt5c, Art5, Dennd3, Hormad2, Rps23rg1, Nab2, Dnajc3, Apom, Dusp8, R74862, Gls2, Alox12e, Dzip1, Fam3d, 1700019A02Rik, Lrrc10, Apln, Myo1f,
Bud13, Trav7-4, Oprk1, Dlgap1, Crmp1, Gm4761, Meiob, Fzd3, Tcf3, Epor, Dbpht2, Fhl4, Ca14, Tmem88, GM6617, Mpdz, 5330439M10Rik, Fahd1, Tomm20l, Misp3, Scn2a, Apba2, Cfap91, Obsl1, 4930421P07Rik,
Lrrc27, Notch4, Agxt, Plxdc1, Cimap3, 1810041H14Rik, Ppp1r14a, Nfatc4, Marveld3, AU015791, Pde5a, Dkk1, Tekt1, Tmem35a, Rcbtb1, Mab21l4, Cdo1, Gnb5, Gm5091, Garem2, Epop, Foxj1, Coro2b, AI504432, Jakmip2,
Arxes1, 2810474C18Rik, Mt4, Mucl3, H2bc22, Hmx1, Sema3c, Lamtor2, Mocs2, Lefty2, Cfap100, Tcim, Ptgfrn, Zfp934, Rsph14, 2310034G01Rik, Spats1, Prdm14, Lrrn2, Gm5475, Arhgap20, Ptpru, Alox12, Dcaf12l1, Slc12a8
